Organism: Homo sapiens
Source: Harmonizome dataset GWASdb SNP-Disease Associations
Set type: disease
Association: gene-disease associations by manual GWAS curation
Measurement: genetic association by data aggregation from genome-wide association and other genetic association studies

Genes (22):
- F7 (coagulation factor VII)
- ABO (ABO, alpha 1-3-N-acetylgalactosaminyltransferase and alpha 1-3-galactosyltransferase)
- F10 (coagulation factor X)
- SURF4 (surfeit 4)
- HNF4A (hepatocyte nuclear factor 4 alpha)
- PROCR (protein C receptor)
- GCKR (glucokinase regulator)
- VWF (von Willebrand factor)
- SURF2 (surfeit 2)
- APOA5 (apolipoprotein A5)
- ZPR1 (ZPR1 zinc finger)
- PRKCQ (protein kinase C theta)
- BUD13 (BUD13 spliceosome associated protein)
- EPB41L4A (erythrocyte membrane protein band 4.1 like 4A)
- ASIC2 (acid sensing ion channel subunit 2)
- STAB2 (stabilin 2)
- ANKRD6 (ankyrin repeat domain 6)
- CDH2 (cadherin 2)
- VAV2 (vav guanine nucleotide exchange factor 2)
- ESR1 (estrogen receptor 1)
- DBH (dopamine beta-hydroxylase)
- NRG1 (neuregulin 1)

Gene list: x-linked disease
A monogenic disease that has_material_basis_in muations in genes on the X chromosome. (Human Disease Ontology, DOID_0050735)
Link: http://jjwanglab.org/gwasdb/gwasdb2/gwasdb2/go_trait/DOID:0050735
